# T-helper 2 cell differentiation (GO:0045064)

Organism: Mus musculus
Source: miEAA, GO Annotations indirect mature

microRNAs (26):
- mmu-let-7i-5p
- mmu-miR-127-3p
- mmu-miR-136-5p
- mmu-miR-142a-3p
- mmu-miR-146a-5p
- mmu-miR-150-5p
- mmu-miR-151-5p
- mmu-miR-155-5p
- mmu-miR-15a-5p
- mmu-miR-181a-5p
- mmu-miR-181b-5p
- mmu-miR-1894-5p
- mmu-miR-205-5p
- mmu-miR-223-3p
- mmu-miR-26a-5p
- mmu-miR-3065-5p
- mmu-miR-3084-3p
- mmu-miR-324-3p
- mmu-miR-34a-5p
- mmu-miR-34b-5p
- mmu-miR-34c-5p
- mmu-miR-410-5p
- mmu-miR-712-5p
- mmu-miR-7b-5p
- mmu-miR-9-5p
- mmu-miR-98-5p
